GO term: notochord formation
Species: Danio rerio
Database: Gene Ontology annotations
Description: The formation of the notochord from the chordamesoderm. The notochord is composed of large cells packed within a firm connective tissue sheath and is found in all chordates at the ventral surface of the neural tube. In vertebrates, the notochord contributes to the vertebral column.
Identifier: GO:0014028
Parent terms: is a anatomical structure formation involved in morphogenesis; part of nervous system development; part of notochord morphogenesis
Aspect: biological process
Evidence codes: IMP mutant phenotype

Genes annotated directly (3):
- pacsin3 (protein kinase C and casein kinase substrate in neurons 3): acts upstream of or within, IMP PMID:19997509
- foxh1 (forkhead box H1): acts upstream of or within, IMP PMID:21637786
- tbxta (T-box transcription factor Ta): acts upstream of or within, IMP PMID:9007233
